alpha-ketoglutarate transmembrane transporter activity
Xenopus laevis, Gene Ontology annotations

Enables the transfer of alpha-ketoglutarate from one side of a membrane to the other. Alpha-ketoglutarate (or oxoglutarate) is a compound with important roles in carbohydrate and amino acid metabolism, especially in transamination reactions and as a component of the TCA cycle.

Identifier: GO:0015139
Synonyms: 2-oxoglutarate transporter activity
Parent terms: is a dicarboxylic acid transmembrane transporter activity
Aspect: molecular function
Evidence codes: IEA electronic annotation

Genes annotated directly (2):
- slc25a11.L (solute carrier family 25 member 11 L homeolog): enables, IEA
- slc25a11.S (solute carrier family 25 member 11 S homeolog): enables, IEA
